LIPID DROPLET
Homo sapiens, Enrichr library COMPARTMENTS Curated 2025

Set type: proteins located in a subcellular compartment
Resource: https://compartments.jensenlab.org/Search

Genes (86):
- SET (SET nuclear proto-oncogene)
- DHRSX (dehydrogenase/reductase X-linked)
- BSCL2 (BSCL2 lipid droplet biogenesis associated, seipin)
- RNF213 (ring finger protein 213)
- FIG4 (FIG4 phosphoinositide 5-phosphatase)
- ANXA2 (annexin A2)
- RAB7A (RAB7A, member RAS oncogene family)
- LPCAT1 (lysophosphatidylcholine acyltransferase 1)
- FAF2 (Fas associated factor family member 2)
- HSD17B11 (hydroxysteroid 17-beta dehydrogenase 11)
- RAB5C (RAB5C, member RAS oncogene family)
- TMT1A (thiol methyltransferase 1A)
- EHD1 (EH domain containing 1)
- PLIN4 (perilipin 4)
- ZFYVE1 (zinc finger FYVE-type containing 1)
- TRAF6 (TNF receptor associated factor 6)
- RBP1 (retinol binding protein 1)
- OR6C6 (olfactory receptor family 6 subfamily C member 6)
- CIDEC (cell death inducing DFFA like effector c)
- LIPE (lipase E, hormone sensitive type)
- DGAT2 (diacylglycerol O-acyltransferase 2)
- G0S2 (G0/G1 switch 2)
- CYB5R3 (cytochrome b5 reductase 3)
- CHKA (choline kinase alpha)
- LDAF1 (lipid droplet assembly factor 1)
- TSC1 (TSC complex subunit 1)
- PNPLA4 (patatin like domain 4, phospholipase and triacylglycerol lipase)
- RAP1B (RAP1B, member of RAS oncogene family)
- LMBR1 (limb development membrane protein 1)
- SCCPDH (saccharopine dehydrogenase (putative))
- ALOX15 (arachidonate 15-lipoxygenase)
- FAAH2 (fatty acid amide hydrolase 2)
- PISD (phosphatidylserine decarboxylase)
- UBE2G2 (ubiquitin conjugating enzyme E2 G2)
- PNPLA1 (patatin like domain 1, omega-hydroxyceramide transacylase)
- GIMAP7 (GTPase, IMAP family member 7)
- DHRS3 (dehydrogenase/reductase 3)
- SDR16C5 (short chain dehydrogenase/reductase family 16C member 5)
- CIDEB (cell death inducing DFFA like effector b)
- IRGC (immunity related GTPase cinema)
- HILPDA (hypoxia inducible lipid droplet associated)
- CTDNEP1 (CTD nuclear envelope phosphatase 1)
- ABHD4 (abhydrolase domain containing 4, N-acyl phospholipase B)
- HSD17B13 (hydroxysteroid 17-beta dehydrogenase 13)
- BCAP31 (B cell receptor associated protein 31)
- PLIN1 (perilipin 1)
- VCP (valosin containing protein)
- PLIN5 (perilipin 5)
- RSAD2 (radical S-adenosyl methionine domain containing 2)
- STARD13 (StAR related lipid transfer domain containing 13)
- ALDH3B2 (aldehyde dehydrogenase 3 family member B2)
- CES1 (carboxylesterase 1)
- ADIG (adipogenin)
- GIMAP2 (GTPase, IMAP family member 2)
- RDH10 (retinol dehydrogenase 10)
- PNPLA5 (patatin like domain 5, triacylglycerol lipase)
- CLDN11 (claudin 11)
- CKAP4 (cytoskeleton associated protein 4)
- CAV1 (caveolin 1)
- LDAH (lipid droplet associated hydrolase)
- ACSL3 (acyl-CoA synthetase long chain family member 3)
- ZW10 (zw10 kinetochore protein)
- VPS13C (vacuolar protein sorting 13 homolog C)
- HSD3B7 (hydroxy-delta-5-steroid dehydrogenase, 3 beta- and steroid delta-isomerase 7)
- PLIN3 (perilipin 3)
- GAPDH (glyceraldehyde-3-phosphate dehydrogenase)
- EDA (ectodysplasin A)
- CLSTN3 (calsyntenin 3)
- FABP4 (fatty acid binding protein 4)
- AIFM2 (AIF family member 2, ferroptosis suppressor)
- SETSIP (SET like protein)
- ACSL4 (acyl-CoA synthetase long chain family member 4)
- LPCAT2 (lysophosphatidylcholine acyltransferase 2)
- NSDHL (NAD(P) dependent 3-beta-hydroxysteroid dehydrogenase NSDHL)
- PLA2G4C (phospholipase A2 group IVC)
- SYNGR2 (synaptogyrin 2)
- PNPLA2 (patatin like domain 2, triacylglycerol lipase)
- PLIN2 (perilipin 2)
- SPART (spartin)
- VPS13A (vacuolar protein sorting 13 homolog A)
- ABHD5 (abhydrolase domain containing 5, lysophosphatidic acid acyltransferase)
- RAB18 (RAB18, member RAS oncogene family)
- RAB3GAP1 (RAB3 GTPase activating protein catalytic subunit 1)
- PNPLA3 (patatin like domain 3, 1-acylglycerol-3-phosphate O-acyltransferase)
- IRAK1 (interleukin 1 receptor associated kinase 1)
- AUP1 (AUP1 lipid droplet regulating VLDL assembly factor)
